Organism: Mus musculus
Source: Mouse Genome Informatics, Mammalian Phenotype annotations of single-gene genotypes

Genes whose perturbation gives this phenotype (52):
- Fam3d (FAM3 metabolism regulating signaling molecule D): Fam3d<em1Wko>/Fam3d<em1Wko> PMID:33219235
- Muc2 (mucin 2): Muc2<tm1Avel>/Muc2<tm1Avel> PMID:24945909; Muc2<wnn>/Muc2<wnn> PMID:18318598
- Pglyrp3 (peptidoglycan recognition protein 3): Pglyrp3<tm1Rdz>/Pglyrp3<tm1Rdz> PMID:20709292
- Pglyrp2 (peptidoglycan recognition protein 2): Pglyrp2<tm1Rdz>/Pglyrp2<tm1Rdz> PMID:20709292
- Ednrb (endothelin receptor type B): Ednrb<tm1Ywa>/Ednrb<tm1Ywa> PMID:24945437
- Klf5 (Kruppel-like transcription factor 5): Klf5<tm1Rng>/Klf5<+> PMID:12101409
- Neurod1 (neurogenic differentiation 1): Neurod1<tm1Mjts>/Neurod1<tm1Mjts> PMID:9308961
- Pip (prolactin induced protein): Pip<tm1Myal>/Pip<tm1Myal> PMID:20052012
- Agr2 (anterior gradient 2): Agr2<tm1.2Erle>/Agr2<tm1.2Erle> PMID:19359471
- Abcb1a (ATP-binding cassette, sub-family B member 1A): Abcb1a<tm1Bor>/Abcb1a<tm1Bor> PMID:9820555
- Tcra (T cell receptor alpha chain): Tcra<tm1Mjo>/Tcra<tm1Mjo> PMID:9006326
- Igf2bp1 (insulin-like growth factor 2 mRNA binding protein 1): Igf2bp1<Gt(OST33739)Lex>/Igf2bp1<Gt(OST33739)Lex> PMID:15121863
- Ctsd (cathepsin D): Ctsd<tm1Cptr>/Ctsd<tm1Cptr> PMID:11567042; Ctsd<m1J>/Ctsd<m1J>
- Tff1 (trefoil factor 1): Tff1<tm1Mrio>/Tff1<tm1Mrio> PMID:8824193
- Il10 (interleukin 10): Il10<tm1Cgn>/Il10<tm1Cgn> PMID:11285204
- Lama5 (laminin, alpha 5): Lama5<tm1.1Mggte>/Lama5<tm1.1Mggte> PMID:28735299
- Apc (APC, WNT signaling pathway regulator): Apc<Min>/Apc<+> PMID:17332369
- Ptgs2 (prostaglandin-endoperoxide synthase 2): Ptgs2<tm1Unc>/Ptgs2<tm1Unc> PMID:8521477
- Gcnt4 (glucosaminyl (N-acetyl) transferase 4, core 2 (beta-1,6-N-acetylglucosaminyltransferase)): Gcnt4<tm1.1Jxm>/Gcnt4<tm1.1Jxm> PMID:19349303
- Abcc4 (ATP-binding cassette, sub-family C member 4): Abcc4<tm1Kruh>/Abcc4<tm1Kruh> PMID:17210706
- Mirc32: Mirc32<tm1.2Jtm>/Mirc32<tm1.2Jtm> PMID:24855947
- Nkx2-3 (NK2 homeobox 3): Nkx2-3<tm1Rph>/Nkx2-3<tm1Rph> PMID:10926756
- Ltbp4 (latent transforming growth factor beta binding protein 4): Ltbp4<Gt(U3Cre)1Vmel>/Ltbp4<Gt(U3Cre)1Vmel> PMID:12208849
- Slc9a8 (solute carrier family 9 (sodium/hydrogen exchanger), member 8): Slc9a8<Gt(YHB273)Byg>/Slc9a8<Gt(YHB273)Byg> PMID:22575219
- Lipa (lipase A, lysosomal acid type): Lipa<tm1Hodu>/Lipa<tm1Hodu> PMID:9700186
- Rag2 (recombination activating gene 2): Rag2<tm1Fwa>/Rag2<tm1Fwa> PMID:10982764
- Lep (leptin): Lep<ob>/Lep<ob> PMID:16455789
- Pik3cd (phosphatidylinositol-4,5-bisphosphate 3-kinase catalytic subunit delta): Pik3cd<tm1.1Bvan>/Pik3cd<tm1.1Bvan> PMID:12130661
- Nlrp6 (NLR family, pyrin domain containing 6): Nlrp6<tm1Macha>/Nlrp6<tm1Macha> PMID:21593405
- Pglyrp4 (peptidoglycan recognition protein 4): Pglyrp4<tm1Rdz>/Pglyrp4<tm1Rdz> PMID:20709292
- Fut7 (fucosyltransferase 7): Fut7<tm1Brs>/Fut7<tm1Brs> PMID:10982764
- Cep135 (centrosomal protein 135): Cep135<em2Mama>/Cep135<em2Mama> PMID:34237032
- Gcnt3 (glucosaminyl (N-acetyl) transferase 3, mucin type): Gcnt3<tm1.1Jxm>/Gcnt3<tm1.1Jxm> PMID:19349303
- Trp53inp1 (transformation related protein 53 inducible nuclear protein 1): Trp53inp1<tm1Acar>/Trp53inp1<tm1Acar> PMID:17242209
- Hdac2 (histone deacetylase 2): Hdac2<Gt(W035F03)Joe>/Hdac2<Gt(W035F03)Joe> PMID:17909008
- Angptl4 (angiopoietin-like 4): Angptl4<Gt(OST352973)Lex>/Angptl4<Gt(OST352973)Lex> PMID:17609370; Angptl4<tm1Lex>/Angptl4<tm1Lex> PMID:17609370
- Gfus (GDP-L-fucose synthase): Gfus<tm1Jbl>/Gfus<tm1Jbl> PMID:12186857
- Vdr (vitamin D (1,25-dihydroxyvitamin D3) receptor): Vdr<tm1Mbd>/Vdr<tm1Mbd> PMID:17962355
- Pglyrp1 (peptidoglycan recognition protein 1): Pglyrp1<tm1Rdz>/Pglyrp1<tm1Rdz> PMID:20709292
- B3gnt6 (UDP-GlcNAc:betaGal beta-1,3-N-acetylglucosaminyltransferase 6): B3gnt6<tm1Lx>/B3gnt6<tm1Lx> PMID:17517967
- Epcam (epithelial cell adhesion molecule): Epcam<tm1Hmd>/Epcam<tm1Hmd> PMID:22819673; Epcam<Gt(RST412)Byg>/Epcam<Gt(RST412)Byg> PMID:23209569
- Arhgap17 (Rho GTPase activating protein 17): Arhgap17<Gt(RRN062)Byg>/Arhgap17<Gt(RRN062)Byg> PMID:27229483
- Ccng1 (cyclin G1): Ccng1<tm1Noj>/Ccng1<tm1Noj> PMID:11423978
- Thra (thyroid hormone receptor alpha): Thra<tm2Jas>/Thra<tm2Jas> PMID:11416151; Thra<tm1Jas>/Thra<tm1Jas> PMID:11416151
- Cftr (CF transmembrane conductance regulator): Cftr<tm1Hsc>/Cftr<tm1Hsc> PMID:8589719; Cftr<tm3Hgu>/Cftr<tm3Hgu> PMID:8605891
- Hr (Hr, lysine demethylase and nuclear receptor corepressor): Hr<rh>/Hr<rh> PMID:10536052
- Slc12a2 (solute carrier family 12, member 2): Slc12a2<em1Dlp>/Slc12a2<+> PMID:31655271; Slc12a2<em1Dlp>/Slc12a2<em1Dlp> PMID:31655271
- Cybb (cytochrome b-245, beta polypeptide): Cybb<tm1Din>/Cybb<tm1Din> PMID:10982764
- Enpp7 (ectonucleotide pyrophosphatase/phosphodiesterase 7): Enpp7<tm1Rudd>/Enpp7<tm1Rudd> PMID:21177474
- Lypd8 (LY6/PLAUR domain containing 8): Lypd8<tm2Ktak>/Lypd8<tm2Ktak> PMID:27027293
- E2f4 (E2F transcription factor 4): E2f4<tm1Jrn>/E2f4<tm1Jrn> PMID:10983977
- Lpo (lactoperoxidase): Lpo<em1Zlu>/Lpo<em1Zlu> PMID:34127712

Further genes annotated to more specific terms (105):
- Adamts18 (ADAM metallopeptidase with thrombospondin type 1 motif 18)
- Akr1b8 (aldo-keto reductase family 1, member B8)
- Ap1m2 (adaptor protein complex AP-1, mu 2 subunit)
- Atg16l1 (autophagy related 16 like 1)
- B4galt1 (UDP-Gal:betaGlcNAc beta 1,4- galactosyltransferase, polypeptide 1)
- Bcl2 (B cell leukemia/lymphoma 2)
- Bdnf (brain derived neurotrophic factor)
- Btbd8 (BTB domain containing 8)
- Btnl2 (butyrophilin-like 2)
- Ca9 (carbonic anhydrase 9)
- Cbfa2t2 (CBFA2/RUNX1 translocation partner 2)
- Cgn (cingulin)
- Cldn15 (claudin 15)
- Ctnnb1 (catenin beta 1)
- Cyrib (CYFIP related Rac1 interactor B)
- Ehf (ets homologous factor)
- Elf3 (E74-like factor 3)
- Ephb2 (Eph receptor B2)
- Esr2 (estrogen receptor 2 (beta))
- Fads2 (fatty acid desaturase 2)
- Fem1a (fem 1 homolog a)
- Fen1 (flap structure specific endonuclease 1)
- Fgf10 (fibroblast growth factor 10)
- Fgf9 (fibroblast growth factor 9)
- Folr1 (folate receptor alpha)
- Foxl1 (forkhead box L1)
- Foxp3 (forkhead box P3)
- Fpr2 (formyl peptide receptor 2)
- Gata6os (GATA binding protein 6, opposite strand)
- Gatm (glycine amidinotransferase (L-arginine:glycine amidinotransferase))
- Gimap5 (GTPase, IMAP family member 5)
- Gnai2 (G protein subunit alpha i2)
- Gpa33 (glycoprotein A33 transmembrane)
- Gpx1 (glutathione peroxidase 1)
- Guca2a (guanylate cyclase activator 2a (guanylin))
- Hprt1 (hypoxanthine phosphoribosyltransferase 1)
- Htr2a (5-hydroxytryptamine (serotonin) receptor 2A)
- Il10rb (interleukin 10 receptor, beta)
- Il13 (interleukin 13)
- Il17re (interleukin 17 receptor E)
- Il2 (interleukin 2)
- Il22 (interleukin 22)
- Il25 (interleukin 25)
- Il4 (interleukin 4)
- Il4ra (interleukin 4 receptor, alpha)
- Il5 (interleukin 5)
- Il9 (interleukin 9)
- Inpp5d (inositol polyphosphate-5-phosphatase D)
- Klf4 (Kruppel-like transcription factor 4 (gut))
- Kras (Kras proto-oncogene, GTPase)
- Map1lc3b (microtubule-associated protein 1 light chain 3 beta)
- Map3k14 (mitogen-activated protein kinase kinase kinase 14)
- Mcm2 (minichromosome maintenance complex component 2)
- Mex3a (mex3 RNA binding family member A)
- Misp (mitotic spindle positioning)
- Mmp7 (matrix metallopeptidase 7)
- Mmp9 (matrix metallopeptidase 9)
- Muc13 (mucin 13, epithelial transmembrane)
- Muc5ac (mucin 5, subtypes A and C, tracheobronchial/gastric)
- Myc (Myc proto-oncogene, bHLH transcription factor)
- Ncf1 (neutrophil cytosolic factor 1)
- Ndst4 (N-deacetylase/N-sulfotransferase (heparin glucosaminyl) 4)
- Nfil3 (nuclear factor, interleukin 3, regulated)
- Nherf1 (NHERF family PDZ scaffold protein 1)
- Nr5a2 (nuclear receptor subfamily 5, group A, member 2)
- Nrip1 (nuclear receptor interacting protein 1)
- Nuak2 (NUAK family, SNF1-like kinase, 2)
- Nup35 (nucleoporin 35)
- Pcsk1 (proprotein convertase subtilisin/kexin type 1)
- Pdx1 (pancreatic and duodenal homeobox 1)
- Plg (plasminogen)
- Polg (polymerase (DNA directed), gamma)
- Pot1b (protection of telomeres 1B)
- Ppargc1a (peroxisome proliferative activated receptor, gamma, coactivator 1 alpha)
- Prkdc (protein kinase, DNA activated, catalytic polypeptide)
- Ptgs1 (prostaglandin-endoperoxide synthase 1)
- Pycard (PYD and CARD domain containing)
- Rc3h1 (RING CCCH (C3H) domains 1)
- Rnase4 (ribonuclease, RNase A family 4)
- Runx3 (runt related transcription factor 3)
- Sav1 (salvador family WW domain containing 1)
- Sec23b (SEC23 homolog B, COPII coat complex component)
- Sgo1 (shugoshin 1)
- Slc19a1 (solute carrier family 19 (folate transporter), member 1)
- Slc26a3 (solute carrier family 26, member 3)
- Slc6a4 (solute carrier family 6 (neurotransmitter transporter, serotonin), member 4)
- Spdef (SAM pointed domain containing ets transcription factor)
- St6galnac1 (ST6 (alpha-N-acetyl-neuraminyl-2,3-beta-galactosyl-1,3)-N-acetylgalactosaminide alpha-2,6-sialyltransferase 1)
- Stx2 (syntaxin 2)
- Tcf7l2 (transcription factor 7 like 2, T cell specific, HMG box)
- Tert (telomerase reverse transcriptase)
- Tff2 (trefoil factor 2 (spasmolytic protein 1))
- Tlr2 (toll-like receptor 2)
- Tlr4 (toll-like receptor 4)
- Tmem132a (transmembrane protein 132A)
- Tmem258 (transmembrane protein 258)
- Tmpo (thymopoietin)
- Trp53 (transformation related protein 53)
- Ttll3 (tubulin tyrosine ligase-like family, member 3)
- Tvp23b (trans-golgi network vesicle protein 23B)
- Usp22 (ubiquitin specific peptidase 22)
- Was (Wiskott-Aldrich syndrome)
- Wipf1 (WAS/WASL interacting protein family, member 1)
- Yipf6 (Yip1 domain family, member 6)
- Zranb1 (zinc finger, RAN-binding domain containing 1)

Phenotype: abnormal intestinal mucosa morphology
any structural anomaly of the mucous lining of the intestine; this consists of epithelium, lamina propria, and a layer of smooth muscle cells
Identifier: MP:0000511
Parent terms: is a abnormal intestine morphology
Child terms with annotated genes: abnormal crypts of Lieberkuhn morphology (117); intestinal ulcer (26); abnormal intestine goblet cell morphology (62); abnormal intestinal enteroendocrine cell morphology (6); abnormal Brunner's gland morphology (2); abnormal intestinal mucosa thickness (5)
